Glucocorticoid deficiency
Homo sapiens, DisGeNET, all sources

UMLS: C1955741
Class: Disease or Syndrome

Score below 0.1, mostly text-mined (8):
POMC MC2R CYP2B6 FKBP5 G6PC1 SULT2A1 TSHR TXNRD2
